Set: TG(22:2(13Z,16Z)/20:2n6/22:5(7Z,10Z,13Z,16Z,19Z))
Species: Homo sapiens
Database: Harmonizome dataset HMDB Metabolites of Enzymes
Link: http://www.hmdb.ca/metabolites/HMDB54518
Set type: metabolite
Association: protein-metabolite associations by manual literature curation
Measurement: association by literature curation

Genes (34):
MOGAT2, LIPF, MGLL, PNLIP, APOA4, MOGAT3, PNPLA4, APOC3, PNLIPRP1, LIPG, MOGAT1, SLC27A1, P4HB, PNLIPRP2, PNPLA3, APOA5, CES1, APOB, LPL, CEL, PLB1, CD36, MTTP, DGAT1, DGAT2,
APOE, APOA1, CETP, LIPC, CPT2, CPT1A, LIPA, CPT1B, LIPE
